Amycolatopsis lactamdurans: curated Gene Ontology annotations
Source: UniProt-GOA
Evidence codes: EXP inferred from experiment

L-lysine:2-oxoglutarate 6-transaminase activity (molecular function, GO:0045484)
- lat (L-lysine-epsilon aminotransferase): enables, EXP PMID:10772467
